Organism: Drosophila melanogaster
Source: Gene Ontology annotations
Aspect: biological process
Further genes annotated only to more specific terms: 369
Evidence codes: HMP high-throughput mutant phenotype; IBA biological aspect of ancestor; IDA direct assay; IEA electronic annotation; IEP expression pattern; IGI genetic interaction; IMP mutant phenotype; NAS non-traceable author statement; TAS traceable author statement

Genes annotated directly (178):
- asp: involved in, IMP PMID:15242765
- mei-W68: involved in, IGI with okr, p53 PMID:20522776
- spin: involved in, IMP PMID:15998804
- spn-E: involved in, TAS PMID:10449356; IMP PMID:25239103; IGI with fs(1)K10 PMID:9362456; TAS PMID:9988212
- eIF4A: involved in, IGI with bam PMID:19556547; IMP PMID:23450845; IEA
- Pi3K92E: involved in, IMP PMID:17041587
- squ: involved in, TAS PMID:10449356; HMP PMID:1783295
- del: involved in, TAS PMID:10449356; IMP PMID:16616913; HMP PMID:1783295
- sktl: involved in, IEP PMID:27747405; IMP PMID:9832529
- mus301 (mutagen-sensitive 301): involved in, TAS PMID:10449356; IGI with fs(1)K10 PMID:9362456
- E2f2: involved in, TAS PMID:14616073
- yps (ypsilon schachtel): involved in, NAS PMID:11700288
- PDZ-GEF: involved in, IMP PMID:12370312; IMP PMID:16399083
- shu: involved in, IMP PMID:10978289; HMP PMID:1783295
- Hsp83 (Heat shock protein 83): involved in, IGI with cup PMID:19101615
- dom: involved in, IMP PMID:27578180
- bcd: involved in, IMP PMID:15649476
- stau: involved in, TAS PMID:9988212; IEA
- Sry-delta: involved in, IGI with bcd PMID:7958928
- nanos: involved in, IMP PMID:10101171; IBA
- snRNP-U1-70K: involved in, IMP PMID:24244416
- Pka-C1: involved in, IMP PMID:7734392
- LIMK1: involved in, IGI with ct PMID:10471713; IMP PMID:10471713
- Pcyt1 (Phosphocholine cytidylyltransferase 1): involved in, IMP PMID:14597574
- sesB: involved in, IMP PMID:24862573
- Rab5: involved in, IMP PMID:19050045
- kel: involved in, IMP PMID:15979065; HMP PMID:1783295
- JIL-1: involved in, IMP PMID:14668387
- Pp1-87B: involved in, IMP PMID:8224813
- enc (encore): involved in, IMP PMID:11044391; IMP PMID:8565840
- Rack1: involved in, IMP PMID:17584887
- elg1: involved in, IMP PMID:24531791
- brat: involved in, HMP PMID:1783295
- raptor: involved in, IMP PMID:24786828
- Hrb98DE: involved in, IMP PMID:22453833
- Src64B: involved in, IMP PMID:15979065
- drd: involved in, IMP PMID:12914675
- ash1: involved in, IMP PMID:7982557
- Delta: involved in, IMP PMID:14536057
- lov (jim lovell): involved in, IMP PMID:23620738
- mael: involved in, IMP PMID:9409682
- Stat92E: involved in, IMP PMID:11846485; IMP PMID:14536057; IMP PMID:36120588
- spn-D: involved in, TAS PMID:10449356; IGI with fs(1)K10 PMID:9362456
- p53: involved in, IGI with okr PMID:20522776
- pum: involved in, TAS PMID:9988212
- wuho: involved in, IMP PMID:16762337; IEA
- capt: involved in, IMP PMID:10847682
- mira (miranda): involved in, IGI with cup PMID:18930123
- CG32022 (uncharacterized protein): involved in, IMP PMID:24531791
- dsh: involved in, IMP PMID:12783796
- arm: involved in, IMP PMID:12783796
- Pi4KIIIalpha: involved in, IMP PMID:24413170
- Ote: involved in, HMP PMID:1783295
- SmD3: involved in, IMP PMID:24244416
- dap: involved in, TAS PMID:14616073
- mip120: involved in, IMP PMID:17403774
- vnc: involved in, IMP PMID:20882681
- mip40: involved in, IMP PMID:17403774
- Top1: involved in, IMP PMID:10885744
- Trl: involved in, IMP
- Rbfox1: involved in, IMP PMID:20724451
- bel: involved in, IMP PMID:15572142
- sima: involved in, IMP PMID:19966858
- Su(var)3-9 (Suppressor of variegation 3-9): involved in, IMP PMID:11238407; IDA PMID:18493619
- Sfmbt: involved in, IMP PMID:16618800
- ct: involved in, IMP PMID:10471713
- nsl1: involved in, IGI with nanos PMID:20095054
- BicC: involved in, HMP PMID:1783295
- wisp: involved in, IMP PMID:18430932; IMP PMID:18434412
- Btk: involved in, IMP PMID:15979065
- snf: involved in, IMP PMID:11156616
- Dcp-1: involved in, IMP PMID:18794330; IMP PMID:24862573
- Past1: involved in, IMP PMID:19174465
- neb: involved in, TAS PMID:10656772
- mdy: involved in, HMP PMID:1783295
- Tsc1 (Tsc1): involved in, IGI with Akt PMID:24786828
- wash: involved in, IMP PMID:19633175
- mts: involved in, IMP PMID:8595878
- piwi: involved in, IMP PMID:26808625
- Prat: involved in, IMP PMID:15611171
- tgo: involved in, IMP PMID:19966858
- cact: involved in, HMP PMID:1783295
- BicD: involved in, HMP PMID:1783295; IMP PMID:23450845
- Lar: involved in, IMP PMID:12972609
- Dhc64C: involved in, IMP PMID:9199367
- Vm26Aa: involved in, HMP PMID:1783295
- aub: involved in, TAS PMID:10449356; HMP PMID:1783295; IDA PMID:21179512
- spo: involved in, IMP PMID:16949568
- CSN8: involved in, IMP PMID:18298797
- egl: involved in, TAS PMID:11809824; HMP PMID:1783295; IMP PMID:7835153; IDA PMID:9042857
- chb (chromosome bows): involved in, IMP PMID:12538517
- kek1: involved in, IMP PMID:10102272
- Nprl2: involved in, IMP PMID:24786828
- Nprl3: involved in, IMP PMID:24786828
- HDAC1: involved in, TAS PMID:11691830
- okr: involved in, HMP PMID:1783295; IGI with p53 PMID:20522776
- lncRNA:flam: involved in, IMP PMID:17277359
- cuff: involved in, HMP PMID:1783295
- M6: involved in, IMP PMID:21603606
- bru1: involved in, IMP PMID:11309853; IMP PMID:12591598; HMP PMID:1783295; IMP PMID:25862242
- Eip74EF: involved in, NAS PMID:10920384
- Atg7: involved in, IMP PMID:18794330
- lqfR: involved in, IMP PMID:22043285
- capu: involved in, IMP PMID:24089467; TAS PMID:9988212
- stil: involved in, HMP PMID:1783295
- osk: involved in, IMP PMID:16835436
- shg (shotgun): involved in, IMP PMID:12393817; IMP PMID:36120588
- pea: involved in, IMP PMID:24244416
- armi: involved in, IMP PMID:24531791
- kuz: involved in, IMP PMID:23450845
- spir: involved in, IMP PMID:24089467; TAS PMID:9988212
- Lis-1: involved in, IMP PMID:10498683; IMP PMID:10559989
- bam: involved in, IMP PMID:19556547; IMP PMID:7555720
- mago: involved in, IMP PMID:17628520
- cup: involved in, HMP PMID:1783295; IMP PMID:18082158
- Dlic: involved in, IMP PMID:18799620
- br: involved in, IMP PMID:16204218
- upd3: involved in, IMP PMID:25245869
- ari-1: involved in, IMP PMID:10880484
- twin: involved in, IMP PMID:15703281
- Akt: involved in, IMP PMID:24786828
- da: involved in, IMP PMID:12070099
- Dp (DP transcription factor): involved in, IMP PMID:10887081
- vas: involved in, TAS PMID:10449356; HMP PMID:1783295
- mod(mdg4): involved in, IMP PMID:10790390
- Axn: involved in, IMP PMID:12783796
- Cdc42: involved in, TAS PMID:12147138
- BEAF-32 (Boundary element-associated factor of 32kD): involved in, IMP PMID:17435231
- Abi: involved in, IMP PMID:24439376; IMP PMID:25203209
- msps: involved in, IMP PMID:19303437
- kug: involved in, IMP PMID:19906848
- spn-B: involved in, TAS PMID:10449356; IGI with fs(1)K10 PMID:9362456
- lin-28 (lin-28): involved in, IMP PMID:24963666
- Chd1: involved in, IMP PMID:18202396
- Rbp9: involved in, IMP PMID:15529000
- Tm1 (Tropomyosin 1): involved in, TAS PMID:9988212
- Gmd: involved in, IMP PMID:23450845
- Bruce: involved in, IMP PMID:18794330
- gig: involved in, IMP PMID:10052455; IMP PMID:24531791
- EcR: involved in, IMP PMID:10757764; NAS PMID:10920384
- tud: involved in, IDA PMID:21179512
- phtm: involved in, IMP PMID:1551578
- Eip75B (Ecdysone-induced protein 75B): involved in, NAS PMID:10920384
- park: involved in, IMP PMID:20869429; IMP PMID:21383066
- ttk: involved in, IEA
- pAbp: involved in, IMP PMID:18082158
- hts: involved in, IMP PMID:24677508
- arx: involved in, IMP PMID:23913921
- Su(var)3-3 (Suppressor of variegation 3-3): involved in, IMP PMID:17462898; IMP PMID:21205864
- N: involved in, IMP PMID:14536057
- sgg: involved in, IMP PMID:12783796
- sqd: involved in, TAS PMID:12441250; IMP PMID:16291786
- Zfrp8: involved in, IMP PMID:24381196
- ecd: involved in, IMP PMID:15128659
- stl: involved in, HMP PMID:1783295
- Nup44A: involved in, IMP PMID:21521741
- tho2: involved in, IMP PMID:23450845
- retn: involved in, HMP PMID:1783295
- abo: involved in, IMP PMID:7896133
- DCTN2-p50: involved in, IDA PMID:26265702
- fs(1)K10: involved in, IMP
- kra: involved in, IMP PMID:17409115
- vret (vreteno): involved in, IMP PMID:21863019
- CG7483: involved in, IEA
- Nup154: involved in, IMP PMID:9732281
- loqs: involved in, IEA
- Sxl: involved in, TAS PMID:10648226
- zuc: involved in, TAS PMID:10449356; HMP PMID:1783295; IBA
- qm: involved in, IMP PMID:24531791
- Aatf: involved in, IMP PMID:23450845
- bgcn (benign gonial cell neoplasm): involved in, HMP PMID:1783295
- EDTP: involved in, IMP PMID:16428301
- Hsp60C: involved in, IMP PMID:18386820
- Ddx1: involved in, IMP PMID:26433063
- ctp: involved in, IMP PMID:8628263
- spn-A: involved in, TAS PMID:10449356; IMP PMID:9362456
- egg: involved in, IMP PMID:17164421; IDA PMID:18493619; IMP PMID:24485852
- goe: involved in, IMP PMID:25420147

Shown not to apply (1):
- didum (dilute class unconventional myosin): involved in, IMP PMID:16126191

Complexes and other annotated entities (1):
- aubergine-tudor complex: involved in, IDA PMID:21179512

GO term: oogenesis
The complete process of formation and maturation of an ovum or female gamete from a primordial female germ cell. Examples of this process are found in Mus musculus and Drosophila melanogaster.
Identifier: GO:0048477
Synonyms: ovum development
Parent terms: is a germ cell development; is a female gamete generation
Child terms with annotated genes: germarium-derived egg chamber formation (103); growth of a germarium-derived egg chamber (10); ovarian nurse cell to oocyte transport (32); oocyte differentiation (159); eggshell formation (59); follicle cell of egg chamber development (246); oocyte karyosome formation (29); egg coat formation (12); nurse cell apoptotic process (11); female germ-line stem cell asymmetric division (19); female germ-line cyst formation (26)
